# PMC3116244__F1

Organism: Homo sapiens
Source: Harmonizome dataset PFOCR Pathway Figure Associations 2023
Set type: pathway

Signaling Pathways Altered in Hepatic Cancer Stem Cells (Pathway Figure Optical Character Recognition, )

Genes (16):
APC, IGF2R, ADAM17, LEF1, IGF2, FHL2, PSEN2, PTEN, EPCAM, TERT, GSK3B, CDX2, STAT3, MTOR, BAD, WIF1

Study: PMC3116244
Link: https://pfocr.wikipathways.org/figures/PMC3116244__F1.html
